# response to sulfur dioxide

Organism: Arabidopsis thaliana
Source: Gene Ontology annotations
Aspect: biological process
Evidence codes: IMP mutant phenotype

Any process that results in a change in state or activity of a cell or an organism (in terms of movement, secretion, enzyme production, gene expression, etc.) as a result of a sulfur dioxide (SO2) stimulus.

Genes annotated directly (1):
- SOX (sulfite oxidase): acts upstream of or within, IMP PMID:17425719

Identifier: GO:0010477
Parent terms: is a response to oxygen-containing compound
